Congenital ichthyosiform erythroderma
Homo sapiens, Orphanet rare diseases and associated genes

A rare autosomal recessive congenital ichthyosis (ARCI) characterized by generalised scaling accompanied by a more or less severe erythroderma, without blister formation.

Identifier: ORPHA:79394
Parent terms: is a Autosomal recessive congenital ichthyosis

Associated genes (9):
- ABCA12 (ATP binding cassette subfamily A member 12): disease-causing germline mutation(s), PMID:18284401 PMID:19262603 PMID:22257947
- ALOX12B (arachidonate 12-lipoxygenase, 12R type): disease-causing germline mutation(s), PMID:16792775 PMID:18347291 PMID:12780701
- ALOXE3 (arachidonate epidermal lipoxygenase 3): disease-causing germline mutation(s), PMID:12780701
- CERS3 (ceramide synthase 3): disease-causing germline mutation(s), PMID:23549421
- NIPAL4 (NIPA like domain containing 4): disease-causing germline mutation(s), PMID:20016120
- PNPLA1 (patatin like domain 1, omega-hydroxyceramide transacylase): disease-causing germline mutation(s), PMID:22246504
- SDR9C7 (short chain dehydrogenase/reductase family 9C member 7): disease-causing germline mutation(s), PMID:28906551
- SULT2B1 (sulfotransferase family 2B member 1): disease-causing germline mutation(s), PMID:28575648
- TGM1 (transglutaminase 1): disease-causing germline mutation(s), PMID:12780701
